inositol biosynthetic process
Danio rerio, Gene Ontology annotations

The chemical reactions and pathways resulting in the formation of inositol, 1,2,3,4,5,6-cyclohexanehexol, a growth factor for animals and microorganisms.

Identifier: GO:0006021
Synonyms: inositol anabolism; inositol biosynthesis; inositol formation; inositol synthesis; vitamin Bh biosynthesis; vitamin Bh biosynthetic process
Parent terms: is a inositol metabolic process; is a polyol biosynthetic process
Aspect: biological process
Evidence codes: IEA electronic annotation

Genes annotated directly (1):
- bpnt2 (3'(2'), 5'-bisphosphate nucleotidase 2): involved in, IEA
